protein-lysine 6-oxidase activity
Xenopus laevis, Gene Ontology annotations

Catalysis of the reaction: L-lysyl-[protein] + O2 + H2O = (S)-2-amino-6-oxohexanoyl-[protein] + H2O2 + NH4+.

Identifier: GO:0004720
Parent terms: is a oxidoreductase activity, acting on the CH-NH2 group of donors, oxygen as acceptor; is a catalytic activity, acting on a protein
Aspect: molecular function
Evidence codes: IEA electronic annotation; ISS sequence or structural similarity

Genes annotated directly (1):
- loxl2.L (lysyl oxidase like 2 L homeolog): enables, IEA; ISS

Genes annotated directly: enables, IEA (7):
loxl4.L, loxl1.S, loxl1.L, lox.L, loxl2.S, loxl3.S, lox.S
